Relations of Homo sapiens RGS8 in MSigDB transcription factor motif sets, through Pathway Commons

RGS8 has its expression controlled by AHR; BACH1; CEBPA; FOXC1; GTF3A; HSF1; HSF2; JUN; LEF1; LHX3; MYOD1; PAX4; PCBP1; POU2F1; PPARA; PRRX2; REPIN1; TFAP4; TFCP2; UBP1; VSX1.